# respiratory insufficiency due to defective ciliary clearance

Organism: Homo sapiens
Source: Harmonizome dataset HPO Gene-Disease Associations
Set type: phenotype
Association: gene-phenotype associations by mapping disease genes to disease phenotypes
Measurement: association by data aggregation

Genes (9):
- CFAP298 (cilia and flagella associated protein 298)
- DNAAF11 (dynein axonemal assembly factor 11)
- DNAAF5 (dynein axonemal assembly factor 5)
- DRC2 (dynein regulatory complex subunit 2)
- HYDIN (HYDIN axonemal central pair apparatus protein)
- ODAD1 (outer dynein arm docking complex subunit 1)
- ODAD2 (outer dynein arm docking complex subunit 2)
- SPAG1 (sperm associated antigen 1)
- ZMYND10 (zinc finger MYND-type containing 10)

Link: http://compbio.charite.de/hpoweb/showterm?id=HP:0200073
